GO term: nuclear outer membrane-endoplasmic reticulum membrane network
Species: Candida dubliniensis CD36
Database: Gene Ontology annotations
Description: The continuous network of membranes encompassing the nuclear outer membrane and the endoplasmic reticulum membrane.
Identifier: GO:0042175
Synonyms: nuclear membrane-endoplasmic reticulum continuum; nuclear membrane-ER network
Parent terms: is a membrane; part of endomembrane system
Child terms with annotated genes: endoplasmic reticulum membrane (25)
Aspect: cellular component
Evidence codes: IEA electronic annotation

Genes annotated directly (2):
- ERG9 (bifunctional farnesyl-diphosphate farnesyltransferase/squalene synthase): located in, IEA
- HMG1 (hydroxymethylglutaryl-CoA reductase (NADPH)): located in, IEA

Further genes annotated to more specific terms (24):
- CD36_10910 (uncharacterized protein)
- CD36_16990 (Zn(2+) transporter)
- CD36_23860 (uncharacterized protein)
- CD36_24080 (uncharacterized protein)
- CD36_26440 (phosphatidylinositol N-acetylglucosaminyltransferase)
- CD36_26470 (Arf family guanine nucleotide exchange factor)
- CD36_42300 (mannose-ethanolamine phosphotransferase)
- CD36_43690 (uncharacterized protein)
- CD36_60900 (uncharacterized protein)
- CD36_61340 (uncharacterized protein)
- CD36_61480 (uncharacterized protein)
- CHO1 (CDP-diacylglycerol-serine O-phosphatidyltransferase)
- CWH41 (Cwh41p)
- CWH43 (Cwh43p)
- DPM2 (Dpm2p)
- ERO1 (ER oxidoreductin)
- MCD4 (mannose-ethanolamine phosphotransferase)
- ORM1 (sphingolipid homeostasis protein)
- PMR1 (Ca(2+)/Mn(2+)-transporting P-type ATPase)
- PMT1 (dolichyl-phosphate-mannose-protein mannosyltransferase)
- PMT2 (dolichyl-phosphate-mannose-protein mannosyltransferase)
- PMT4 (dolichyl-phosphate-mannose-protein mannosyltransferase)
- SEC62 (Sec63 complex subunit)
- SPT14 (phosphatidylinositol N-acetylglucosaminyltransferase)
